Gene list: PMC10002621-media-3.xlsx-NON Ub HS Proteins Mock infect-Unnamed 2 MAP3K14
Species: Homo sapiens
Database: Enrichr library Rummagene kinases
Study: PMC10002621
Set type: gene sets mined from supplementary tables of open-access papers
Resource: https://rummagene.com/

Genes (43):
ALYREF, BAG1, BRAT1, CDKN2A, CHERP, DDX1, DHX36, DIDO1, EWSR1, FOCAD, GSK3B, HNRNPA1, HNRNPA1L2, HNRNPA1L3, HNRNPU, KHDRBS3, LPP, LSM11, LSM14A, LSM4, NPEPPS, PCF11, POLDIP3, PPIL1, PPP1R10,
PRRC2C, RANGAP1, RNF25, RPL10A, RPL17, RPL23, RPS16, RTCB, SEC16A, SF1, SF3B6, SRRT, TAF15, TBL1XR1, TOP3B, TRAF2, TSLIG3A, ZC3H4
